lin-12
Caenorhabditis elegans, WormEnrichr library Gene Interaction Hubs BioGRID 2018

Set type: interaction partners of the named gene

Genes (18):
- cam-1 (Tyrosine-protein kinase receptor cam-1)
- cdk-12 (Cyclin-dependent kinase 12)
- csnk-1 (Casein kinase I gamma)
- din-1 (Daf-12-interacting protein 1)
- dpy-22 (Mediator of RNA polymerase II transcription subunit 12)
- egl-27 (Egg-laying defective protein 27;GATA-type domain-containing protein)
- ego-1 (RNA-directed RNA polymerase)
- fbf-2 (Fem-3 mRNA-binding factor 2)
- hgrs-1 (Hepatocyte growth factor-regulated tyrosine kinase substrate)
- his-2 (Histone H3)
- hmg-1.2 (High mobility group protein 1.2)
- let-756 (Protein let-756)
- lin-12 (lin-12/Notch intracellular domain)
- nstp-6 (Nucleotide Sugar TransPorter family)
- pat-2 (Integrin alpha pat-2)
- sex-1 (Steroid hormone receptor family member cnr14)
- trr-1 (Transcription-associated protein 1)
- vab-1 (Ephrin receptor 1)
